# fungal-type cell wall

Organism: Candida albicans SC5314
Source: Gene Ontology annotations
Aspect: cellular component
Evidence codes: IBA biological aspect of ancestor; IDA direct assay; IMP mutant phenotype; ISS sequence or structural similarity; NAS non-traceable author statement

A rigid yet dynamic structure surrounding the plasma membrane that affords protection from stresses and contributes to cell morphogenesis, consisting of extensively cross-linked glycoproteins and carbohydrates. The glycoproteins may be modified with N- or O-linked carbohydrates, or glycosylphosphatidylinositol (GPI) anchors; the polysaccharides are primarily branched glucans, including beta-linked and alpha-linked glucans, and may also include chitin and other carbohydrate polymers, but not cellulose or pectin. Enzymes involved in cell wall biosynthesis are also found in the cell wall. Note that some forms of fungi develop a capsule outside of the cell wall under certain circumstances; this is considered a separate structure.

Genes annotated directly (88):
- ADH1 (Adh1p): located in, IDA PMID:12622818
- ALS1 (adhesin factor ALS1): located in, IDA PMID:10672182; IDA PMID:16400176; IDA PMID:18227255; ISS PMID:9765564
- ALS2 (Als2p): located in, ISS PMID:9765564; ISS PMID:12734798
- ALS3 (adhesin ALS3): located in, IDA PMID:21622905; IDA PMID:10672182; IDA PMID:14651643; IDA PMID:18227255; 1 more
- ALS4 (Als4p): located in, IDA PMID:21622905; ISS PMID:9765564
- ALS5 (Als5p): located in, IDA PMID:21059927; ISS PMID:9765564
- ALS6 (Als6p): located in, ISS PMID:10861907
- ALS7 (Als7p): located in, ISS PMID:10861907; ISS PMID:12734798
- ALS9 (flocculin): located in, ISS PMID:12734798
- APE2 (metallo-aminopeptidase): located in, IDA PMID:18637841
- ATC1 (alpha,alpha-trehalase): located in, IDA PMID:15252058 | is active in, IBA
- BGL2 (glucan 1,3-beta-glucosidase): located in, IDA PMID:19013773; IDA PMID:18369901; IDA PMID:16195222; ISS PMID:12734798 | is active in, IBA
- BUD2 (Bud2p): located in, IDA PMID:16002653
- CAALFM_C700190WA (uncharacterized protein): located in, IDA PMID:21622905
- CAT1 (catalase A): located in, IDA PMID:12622818
- CCW14 (Ccw14p): located in, NAS PMID:15269278
- CHT1 (Cht1p): located in, ISS PMID:12734798
- CHT2 (GPI-linked chitinase CHT2): located in, IDA PMID:21602216; IDA PMID:21622905; IDA PMID:18227255; ISS PMID:12734798
- CHT3 (Cht3p): located in, ISS PMID:12734798
- CRH11 (transglycosylase): located in, IDA PMID:21602216; IDA PMID:21622905; IDA PMID:18227255 | is active in, IBA
- CRH12 (Crh12p): located in, NAS PMID:11532938 | is active in, IBA
- CSA1 (Csa1p): located in, IDA PMID:10652105; ISS PMID:10978273
- CSP1 (Csp1p): located in, IDA PMID:23613980 | is active in, IBA
- CSP2 (Csp2p): located in, IDA PMID:23613980 | is active in, IBA
- CYC3 (holocytochrome c synthase): located in, IDA PMID:9786186; IDA PMID:7511369
- DFG5 (putative mannan endo-1,6-alpha-mannosidase): located in, IDA PMID:12912894
- DSE1 (Dse1p): located in, ISS PMID:15255906
- EAP1 (adhesin EAP1): located in, IDA PMID:17416898
- ECM33 (Ecm33p): located in, IDA PMID:21602216; IDA PMID:18227255
- ECM331 (Ecm331p): located in, IDA PMID:18723603
- ENO1 (phosphopyruvate hydratase): located in, IDA PMID:29386353; IDA PMID:18369901; IDA PMID:16195222; IDA PMID:8627033
- FBA1 (fructose-bisphosphate aldolase): located in, IDA PMID:12622818
- GAP1 (Gap1p): located in, IDA PMID:18369901
- GPM1 (phosphoglycerate mutase): located in, IDA PMID:19013773; IDA PMID:12622818
- GPM2 (Gpm2p): located in, IDA PMID:19013773
- HSP70 (Hsp70 family chaperone): located in, IDA PMID:16720580
- HSP90 (Hsp90 family chaperone): located in, IDA PMID:12661902
- HWP1 (adhesin factor HWP1): located in, IDA PMID:14651643; IDA PMID:18723603; IDA PMID:18227255; ISS PMID:10978273
- HWP2 (Hwp2p): located in, ISS PMID:12492856
- HYR1 (Hyr1p): located in, IDA PMID:21841123; ISS PMID:8808922
- HYR3 (Hyr3p): located in, IDA PMID:21841123
- HYR4 (Hyr4p): located in, IDA PMID:21841123
- IFF11 (Iff11p): located in, IDA PMID:21841123
- IFF3 (Iff3p): located in, IDA PMID:21841123
- IFF4 (Iff4p): located in, IDA PMID:21841123
- IFF5 (Iff5p): located in, IDA PMID:21841123
- IFF6 (Iff6p): located in, IDA PMID:21841123
- IFF8 (Iff8p): located in, IDA PMID:21841123
- IFF9 (Iff9p): located in, IDA PMID:21841123
- KRE9 (Kre9p): located in, ISS PMID:12734798
- MET6 (5-methyltetrahydropteroyltriglutamate-homocysteine S-methyltransferase): located in, IDA PMID:18369901; IDA PMID:16195222
- MP65 (putative family 17 glucosidase): located in, IDA PMID:11083795; IDA PMID:21602216; IDA PMID:21622905; IDA PMID:18227255 | is active in, IBA
- PGA10 (Pga10p): located in, IDA PMID:18227255
- PGA13 (Pga13p): located in, IDA PMID:22343036
- PGA4 (1,3-beta-glucanosyltransferase): located in, IDA PMID:21602216; IDA PMID:21622905; IDA PMID:18227255 | is active in, IBA
- PGA59 (Pga59p): located in, IDA PMID:19383685; IDA PMID:36697414
- PGA6 (Pga6p): located in, ISS PMID:15870470
- PGA62 (Pga62p): located in, IDA PMID:19383685
- PGK1 (phosphoglycerate kinase): located in, IDA PMID:18369901; IDA PMID:9043109; IDA PMID:16195222; IDA PMID:12622818
- PHR1 (Phr1p): located in, IDA PMID:21602216; IDA PMID:21622905; ISS PMID:12734798 | is active in, IBA
- PHR2 (1,3-beta-glucanosyltransferase): located in, IDA PMID:21602216; IDA PMID:18227255 | is active in, IBA
- PIR1 (beta-1,3-glucan linked protein): located in, IDA PMID:15470096; IDA PMID:18227255; ISS PMID:12492856 | is active in, IBA
- PLB5 (Plb5p): located in, IDA PMID:21622905
- PRA1 (Pra1p): located in, IDA PMID:19850343; ISS PMID:12734798 | is active in, IBA
- PRT1 (translation initiation factor eIF3 subunit b): located in, IDA PMID:21622905
- RBE1 (sterol-binding protein): located in, ISS PMID:12492856
- RBR3 (Rbr3p): located in, IDA PMID:21841123 | is active in, IBA
- RBT1 (adhesin RBT1): located in, IDA PMID:21602216; ISS PMID:10978273
- RBT5 (Rbt5p): located in, IDA PMID:14651643; IDA PMID:18227255; ISS PMID:10978273
- RHD3 (Rhd3p): located in, IDA PMID:19013773; IDA PMID:21622905; IDA PMID:18227255
- RSR1 (Ras family GTPase): located in, IDA PMID:16002653
- SAP10 (aspartyl protease SAP10): located in, IDA PMID:16269404 | is active in, IBA
- SAP9 (aspartyl protease): located in, IDA PMID:21602216; IDA PMID:21622905 | is active in, IBA
- SIM1 (SUN family protein): located in, IDA PMID:18227255 | is active in, IBA
- SOD4 (Sod4p): located in, IDA PMID:21622905; IDA PMID:18227255
- SOD5 (Sod5p): located in, IDA PMID:21622905; IDA PMID:15813733; ISS PMID:15813733
- SSA2 (Hsp70 family chaperone): located in, IDA PMID:19006817; IDA PMID:21622905; IDA PMID:16720580
- SSB1 (Hsp70 family ATPase): located in, IDA PMID:9200817
- SSR1 (Ssr1p): located in, IDA PMID:12904553; IDA PMID:16024227; IDA PMID:21602216; IDA PMID:18227255; 2 more
- SUN41 (putative glucosidase): located in, ISS PMID:12492856 | is active in, IBA
- TDH3 (glyceraldehyde-3-phosphate dehydrogenase (phosphorylating)): located in, IDA PMID:21622905; IDA PMID:10219595; IDA PMID:16195222; IDA PMID:12622818
- TEF1 (translation elongation factor EF-1 alpha): located in, IDA PMID:12622818
- TOS1 (Tos1p): located in, IDA PMID:18227255 | is active in, IBA
- TPI1 (triose-phosphate isomerase): located in, IDA PMID:18369901; IDA PMID:16195222
- TSA1 (thioredoxin peroxidase): located in, IDA PMID:12622818
- UTR2 (Utr2p): located in, IDA PMID:21602216; IDA PMID:18227255 | is active in, IBA
- WSC1 (Wsc1p): located in, NAS PMID:15269278
- YWP1 (Ywp1p): located in, IDA PMID:21622905; IDA PMID:18227255; ISS PMID:12492856

Genes annotated directly: is active in, IBA (26):
SAP1, CAALFM_C401220CA, SCW4, CIS304, PHO112, PIR32, YPS7, PGA52, CIS308, PGA5, PHR3, CAALFM_C401420WA, PHO114, SAP6, PHO113, SAP3, SCW11, CIS301, SAP4, SAP7, CIS303, SAP8, SAP2, CIS312, SAP5,
CIS302

Further genes annotated to more specific terms (55):
- AHP1 (thioredoxin peroxidase)
- ATP1 (F1F0 ATP synthase subunit alpha)
- BMH1 (14-3-3 family protein)
- C5_02110W_A
- CAALFM_C102330CA (60S ribosomal protein uL24)
- CAALFM_C113290WA (uncharacterized protein)
- CAALFM_CR08380CA (uncharacterized protein)
- CAALFM_CR08480CA (40S ribosomal protein uS14)
- CDC19 (pyruvate kinase)
- CEF3 (translation elongation factor EF-3)
- CRD2 (Crd2p)
- CSH1 (Csh1p)
- CSP37 (Csp37p)
- CYP1 (peptidylprolyl isomerase)
- DDR48 (DNA damage-responsive protein 48)
- DOT4 (ubiquitin-specific protease)
- EBP1 (Ebp1p)
- ECE1 (candidalysin)
- EFT2 (elongation factor 2)
- GLX3 (glutathione-independent methylglyoxalase)
- GPH1 (glycogen phosphorylase)
- HEM13 (coproporphyrinogen oxidase)
- HSP12 (Hsp12p)
- INO1 (inositol-3-phosphate synthase)
- IPP1 (inorganic diphosphatase)
- MET15 (bifunctional cysteine synthase/O-acetylhomoserine aminocarboxypropyltransferase)
- NOT5 (CCR4-NOT core subunit)
- PDC11 (indolepyruvate decarboxylase 1)
- PGA30 (Pga30p)
- PGA31 (Pga31p)
- PGA45 (Pga45p)
- PST2 (Pst2p)
- PTH1 (putative phosphatidate cytidylyltransferase)
- RAX2 (Rax2p)
- ROM2 (Rho family guanine nucleotide exchange factor)
- RPL14 (60S ribosomal protein eL14)
- RPL23A (60S ribosomal protein uL14)
- RPL38 (60S ribosomal protein eL38)
- RPS1 (40S ribosomal protein eS1)
- RPS13 (40S ribosomal protein uS15)
- RPS14B (40S ribosomal protein uS11)
- RPS20 (40S ribosomal protein uS10)
- RPS3 (40S ribosomal protein uS3)
- RPS6A (40S ribosomal protein eS6)
- SAM2 (methionine adenosyltransferase)
- SDH2 (succinate dehydrogenase iron-sulfur protein subunit)
- SRB1 (mannose-1-phosphate guanylyltransferase)
- SSC1 (Hsp70 family ATPase)
- TAL1 (sedoheptulose-7-phosphate:D-glyceraldehyde-3-phosphate transaldolase)
- TEF2 (translation elongation factor EF-1 alpha)
- TKL1 (transketolase)
- TSA1B (Tsa1bp)
- UGP1 (UTP glucose-1-phosphate uridylyltransferase)
- WH11 (Wh11p)
- XYL2 (L-iditol 2-dehydrogenase)

Identifier: GO:0009277
Parent terms: is a cell wall
Child terms with annotated genes: ascospore wall (3); cellular bud scar (2); yeast-form cell wall (61); hyphal cell wall (75)
